GO term: negative regulation of chemokine (C-X-C motif) ligand 9 production
Species: Homo sapiens
Database: Gene Ontology annotations
Description: Any process that stops, prevents, or reduces the frequency, rate, or extent of production of chemokine (C-X-C motif) ligand 9.
Identifier: GO:0035395
Synonyms: negative regulation of CXCL9 production; negative regulation of MIG production
Parent terms: is a negative regulation of chemokine production; is a regulation of chemokine (C-X-C motif) ligand 9 production
Regulates: negatively regulates chemokine (C-X-C motif) ligand 9 production
Aspect: biological process
Evidence codes: IMP mutant phenotype

Genes annotated directly (1):
- OAS3 (2'-5'-oligoadenylate synthetase 3): involved in, IMP (occurs in myeloid cell; part of defense response to virus) PMID:30078389
